# otofaciocervical syndrome 1

Organism: Homo sapiens
Source: GenCC gene-disease validity submissions

Genes (1):
- EYA1 (EYA transcriptional coactivator and phosphatase 1): supportive (autosomal dominant, Orphanet) PMID:16441263

Identifier: MONDO:0024532
